Organism: Homo sapiens
Source: ChEA3 tissue library, hematopoietic
Content: genes co-expressed with the factor in samples of this tissue

Co-expressed genes (300):
RP11-346I3.2 MTND4P5 ELAPOR1 RP11-1315F8.2 RP11-528M18.3 RP11-369J21.11 NPY2R MEMO1P5 GS1-383H3.6 MTND3P20 RPS20P23 MTND1P18 RPSAP27 RP11-77B22.1 RP4-743O11.1 RP11-38O14.5 AC010141.4 CTC-344H19.6 RPL14P3 RP11-74M13.5 CFL1P6 RP11-1281K21.2 SFTA2 OR10G3 OR51A7
SLC25A6P1 C6orf141 RP11-372K20.1 TRIM16L OR2AH1P SOCS5P3 CHORDC2P RP11-527L4.9 BOD1L2 KRTAP13-3 CTC-490E21.12 RP11-333E13.4 HRG TYRO3 RPL29P32 OR4F15 MAPK6P2 RP11-169L17.3 SSTR2 MRPL9P1 OR7H1P TRIM53CP DENND2A MPPED2 PDE4C
SLC27A1 MOGAT3 TINAGL1 FBP2 SLC28A2 SYNE4 TMC4 GREB1 GGT6 DNAL1 AL354828.1 TMEM40 PRRG4 TCF23 GALR1 CYP4B1 RP11-492D6.3 CA5A RP11-1070B7.1 RP11-1217F2.9 BCAS4 NPFFR1 CA14 PLA2G4C CHST6
ZNF674 MCF2L2 HINFP CA6 DOCK8-AS1 MTCO1P47 HAP1 CHRNA5 WTIP ADARB2 RP11-2I17.1 ZNF382 STRA6 SLC29A4 AS3MT GLB1L3 POPDC1 PNPLA3 RP11-211N8.6 TMEM130 SAMD5 KCNK3 TTC16 DRAXIN SLC7A14
RPS6P2 RP11-30P21.2 CHRM5 TSPAN10 PRKN ACOT11 GUSBP10 ZNF19 LGI1 ZSCAN4 MYH7B TACC2 ARHGEF4 CPT1C GTF2IRD2 GFOD2 DACT3 TMPRSS11BNL PIGR ASB18 MPLKIP FUT2 SLC47A1 CDC20B PGBD4
LASP1NB SLC16A10 MAS1 GTF2IRD1 CCDC142 ONECUT3 DISP2 C2orf92 WDR17 RP11-315O8.1 FARP1 METTL2B AP1S3 TLCD2 CRNN P2RX5-TAX1BP3 OTUD7B SHISA9 SLC52A3 DNAH11 CTD-2245F17.3 LRFN3 RP11-15G8.1 ADAM29 ODAPH
USHBP1 A1BG BMPR1A GCSHP2 PCDHB13 RP11-809N15.3 AC073065.3 CMB9-22P13.1 CCNB3P1 ITPRIPL1 TSLIG3C SLC24A2 IL2 PCDHA10 AC110926.4 SLC1A6 CNKSR3 CTD-2547L16.3 SYNPO2L SLC1A2 CHRNB4 PRR27 FER1L4 SCUBE2 AC002429.5
ADAMTS4 IQANK1 PARD6G FBXL8 SCN3B GCG SFXN5 SLC6A20 RP11-390M11.1 RIMS2 RP11-66N11.6 CTD-2651B20.5 CDON SPATA6L RAPGEF4 RP1L1 NICN1 FBXO27 NOX5 ITGA10 ZNF713 SVOP PLPP2 HCAR1 ATCAY
YWHAQP5 SCRG1 HAMP ADRB3 SH2D3A HMGB1P39 CYP1A2 RBFOX3 Z97634.3 SLC19A4P PRSS27 OPA3 GHR ZNF793 HERC2P8 MYO15A PCDHA5 CFHR1 RPS12P5 CIBAR1P2 RPLP0P2 L2HGDH NUGGC ZNF556 ZNF716
CYP27C1 EFCAB12 TIPE3 KSR2 AC016712.1 MARCKSL1P2 TNNT2 JKAMPP1 DFFB RP11-597G23.1 BCL2L15 GJC1 PRR19 MTND5P24 RP11-490D19.8 KIR3DX1 LHFPL5 MAPT RPS7P2 CYP4F8 UEVLD SULT2A1 PTRH1 PROM2 PSPN
RP11-58E21.1 CFAP251 PTGIS ABCB5 C5AR2 IYD EML1 GALNT16 ACKR2 LRRC74B SCIN PDLIM3 MAGEA10 MOBP TRIM51JP SIM2 HERC2P5 MIR9-1HG WWC1 AL049794.1 GALNT9 CYP2B6 BEND2 TAS1R1 MRPS17P1
TMSB4XP2 AKR1B15 PLEKHA3 RP11-656G20.1 CX3CL1 ACTR3C KCTD19 SEC14L6 MRLN CHST5 DUSP28 TMC7 COX6B2 LGSN RP1-296G17.3 CFAP74 CCDC27 DOC2A CLDN4 CCDC198 PTGR1 RP1-34L19.1 ZNF843 HMGN2P46 RNF207

Transcription factor: RORB (RAR related orphan receptor B)
